# Hereditary chronic pancreatitis ORPHA:676

Organism: Homo sapiens
Source: Enrichr library Orphanet Augmented 2021
Set type: genes associated with a disease
Resource: http://www.orphadata.org/

Genes (102):
CTRB1 DPEP1 PRSS1 NR0B2 GSTA1 NHERF4 HNF1B PDX1 INS CPA2 BNIP5 RASSF6 SLC5A1 SLC13A2 ALDOB PRSS3P2 SLC15A1 PLA2G1B SCGN LGALS4 SLC2A2 HEPACAM2 PRSS2 AQP12B DUOX2
ISX GCG PPY A1CF CPA1 CLPS FOXA2 MUC17 GCNT3 ANKS4B CFTR HNF1A CDH17 REG3A GPR119 TTR UCN3 TMPRSS2 TM4SF5 FABP1 SLC44A4 GPX2 PHGR1 OLFM4 SERPINA4
CLCA1 TSPAN8 CEACAM7 AQP12A CTRC APOBEC1 KCNK16 MUC13 SST REG4 GP2 PNLIP NR1H4 CYP3A5 REG1CP SYCN SI MS4A8 PIGR REG1B CASR SPINK1 PNLIPRP2 UGT2A3 DDC
GUCA2A CPB1 SLC39A5 GUCA2B SLC6A19 REG1A HNF4A KRT20 SLC17A4 VIL1 SCTR MEP1A USH1C SLC26A3 REG3G SLC3A1 GC TM4SF4 CLRN3 IHH RNF186 CELA3A PPP1R14D EPS8L3 FAM3B
RFX6 CTSE
